Hypoplasia of the diaphragm
Homo sapiens, Human Phenotype Ontology gene annotations

Identifier: HP:0040044
Synonyms: Underdeveloped diaphragm
Parent terms: is a Aplasia/Hypoplasia of the diaphragm

Genes with this phenotype in their diseases (1):
- EFEMP2 (EGF-like fibulin extracellular matrix protein 2): cutis laxa, autosomal recessive, type 1B (OMIM:614437, 1/1)
